Gene list: epidermis morphogenesis (GO:0048730)
Species: Caenorhabditis elegans
Database: WormEnrichr library Coexpression Predicted GO Biological Process 2018
Set type: genes predicted for the term from their co-expression with genes already linked to it

Genes (200):
aat-3, afd-1, ajm-1, alg-1, apa-2, apb-1, apl-1, aqp-2, asd-2, atf-2, atgp-1, B0198.3, bicd-1, blmp-1, C17H11.6, cam-1, casc-3, cbp-1, cdh-3, ced-11, ceh-16, ceh-20, ceh-27, ceh-32, ceh-34,
ceh-6, cfz-2, chd-3, cht-1, cki-1, clec-78, cnt-2, coh-1, col-121, col-76, col-99, crb-1, crt-1, cst-1, cwn-1, cwn-2, cyn-5, D1005.2, daf-19, ddr-1, dep-1, dgn-1, dlg-1, dpy-10, dpy-14,
dpy-17, dpy-22, dpy-27, dsh-1, dys-1, ebax-1, efn-2, efn-4, egl-30, egl-44, egl-46, elks-1, elt-3, elt-6, epi-1, ergi-1, exc-4, eya-1, F14B4.1, F43B10.1, F47G4.4, frm-2, ftt-2, gap-2, gei-4,
gldi-4, gldi-7, grdn-1, ham-2, hbl-1, his-71, hlb-1, hlh-14, hmg-1.1, hmp-1, hmr-1, hsp-3, hst-3.2, ina-1, jac-1, jmjd-3.1, kal-1, kin-20, klc-2, lam-1, lam-2, ldb-1, let-19, let-268, let-4,
let-418, let-526, let-60, lgl-1, lin-17, lin-59, lin-66, lit-1, lrch-1, mab-20, madd-2, magi-1, mec-8, mig-10, mig-13, mig-15, mig-2, mig-6, mnm-2, myrf-2, nab-1, nhr-25, nsy-1, nsy-4, pat-4,
pdi-2, peb-1, pha-4, pkn-1, plr-1, plx-2, pop-1, pptr-1, pqn-80, pros-1, ptp-3, ptrn-1, puf-9, pxn-2, R03E9.2, R09E10.5, rabr-1, rgl-1, rhgf-2, rho-1, sax-3, sdn-1, sdpn-1, sec-16A.2, set-16,
shn-1, slo-1, sma-1, sma-9, smp-1, snf-1, sor-1, sox-2, spc-1, sqt-3, src-1, sup-12, sup-26, sup-37, syd-2, syg-1, syg-2, sym-2, T04B8.5, tag-196, tbx-2, ten-1, tln-1, tlp-1, toca-1,
tol-1, tsp-14, tsp-21, ttx-1, uig-1, unc-112, unc-115, unc-129, unc-130, unc-44, unc-5, unc-6, unc-62, unc-70, unc-73, unc-83, unc-84, vab-23, vab-3, vav-1, Y67D8C.9, zag-1, zfh-2, zfp-1, zoo-1
